Organism: Mus musculus
Source: Alliance of Genome Resources disease annotations
Evidence codes: IEA electronic annotation

Associated genes (9):
- Alad (aminolevulinate, delta-, dehydratase): implicated via orthology, IEA based on ALAD (Hsa)
- Cyp1a1 (cytochrome P450, family 1, subfamily a, polypeptide 1): implicated via orthology, IEA based on CYP1A1 (Hsa)
- Cyp1a2 (cytochrome P450, family 1, subfamily a, polypeptide 2): implicated via orthology, IEA based on CYP1A2 (Hsa)
- Gstm1 (glutathione S-transferase, mu 1): implicated via orthology, IEA based on GSTM1 (Hsa)
- Gstm2 (glutathione S-transferase, mu 2): implicated via orthology, IEA based on GSTM1 (Hsa)
- Gstm3 (glutathione S-transferase, mu 3): implicated via orthology, IEA based on GSTM1 (Hsa)
- Gstm6 (glutathione S-transferase, mu 6): implicated via orthology, IEA based on GSTM1 (Hsa)
- Hfe (homeostatic iron regulator): implicated via orthology, IEA based on HFE (Hsa)
- Urod (uroporphyrinogen decarboxylase): marker via orthology, IEA based on UROD (Hsa), Urod (Rno) | implicated via orthology, IEA based on HEM12 (Sce), UROD (Hsa)

Disease: porphyria cutanea tarda
An acute porphyria characterized by painful, blistering skin lesions that develop on sun-exposed skin.
Identifier: DOID:3132
Synonyms: PCT; UROD-RELATED DISORDER; UROPORPHYRINOGEN DECARBOXYLASE DEFICIENCY
Parent terms: is a acute porphyria; is a Hepatic Porphyrias
